# c4a

Organism: Homo sapiens
Source: Harmonizome dataset GeneRIF Biological Term Annotations
Set type: biological term
Association: gene-biological term associations from literature-supported statements describing functions of genes
Measurement: association by literature curation

complement component 4A (Rodgers blood group). This gene encodes the acidic form of complement factor 4, part of the classical activation pathway. The protein is expressed as a single chain precursor which is proteolytically cleaved into a trimer of alpha, beta, and gamma chains prior to secretion. The trimer provides a surface for interaction between the antigen-antibody complex and other complement components. The alpha chain is cleaved to release C4 anaphylatoxin, an antimicrobial peptide and a mediator of local inflammation. Deficiency of this protein is associated with systemic lupus erythematosus and type I diabetes mellitus. This gene localizes to the major histocompatibility complex (MHC) class III region on chromosome 6. Varying haplotypes of this gene cluster exist, such that individuals may have 1, 2, or 3 copies of this gene. Two transcript variants encoding different isoforms have been found for this gene. [provided by RefSeq, Nov 2014] (NCBI Entrez Gene Database, 720)

Genes (7):
C4A, C5AR1, APOA1, CFB, C3AR1, C3, C4B
